# Elevated expression in cerebellum (brain region)

Organism: Homo sapiens
Source: Human Protein Atlas

Genes (162):
- LBX1: (group enriched, 4.4 nTPM)
- CNPY1: (group enriched, 26.3 nTPM)
- FZD7: (region enhanced, 60.8 nTPM)
- SHF: (region enriched, 282.3 nTPM)
- CADPS2 (calcium dependent secretion activator 2): (region enhanced, 206.2 nTPM)
- GFY: (region enhanced, 2.1 nTPM)
- BARHL2: (region enriched, 56.8 nTPM)
- ZP2: (region enriched, 11.2 nTPM)
- MTCL1: (region enriched, 176.1 nTPM)
- SLC34A2: (group enriched, 5.4 nTPM)
- MSX2: (group enriched, 7.9 nTPM)
- CRTAM (cytotoxic and regulatory T cell molecule): (region enriched, 79.0 nTPM)
- CA9: (region enriched, 11.9 nTPM)
- EXPH5: (region enriched, 144.1 nTPM)
- TMEM252: (region enhanced, 2.6 nTPM)
- EOMES: (region enriched, 17.1 nTPM)
- ETV1: (group enriched, 235.6 nTPM)
- IL17RE (interleukin 17 receptor E): (group enriched, 4.0 nTPM)
- EGR4: (group enriched, 68.0 nTPM)
- TLX3: (group enriched, 18.6 nTPM)
- SLC36A1 (solute carrier family 36 member 1): (region enhanced, 199.7 nTPM)
- ULBP1: (region enhanced, 10.3 nTPM)
- CA8: (region enhanced, 36.0 nTPM)
- ESPNL: (region enriched, 10.6 nTPM)
- IRF6: (region enhanced, 20.3 nTPM)
- NPAS4: (group enriched, 368.0 nTPM)
- MAB21L1: (region enhanced, 47.8 nTPM)
- SYNGR4: (region enhanced, 5.9 nTPM)
- H4C2: (region enhanced, 247.2 nTPM)
- RHBG: (region enriched, 4.4 nTPM)
- HAND2: (region enhanced, 1.1 nTPM)
- KCNJ12: (region enhanced, 58.2 nTPM)
- TRAJ56: (region enhanced, 10.8 nTPM)
- FGF5: (region enhanced, 24.4 nTPM)
- GALNT5: (group enriched, 8.9 nTPM)
- RNF133: (region enhanced, 15.8 nTPM)
- EFCAB9 (EF-hand calcium binding domain 9): (region enriched, 3.9 nTPM)
- FHIP1A (FHF complex subunit HOOK interacting protein 1A): (group enriched, 29.3 nTPM)
- CBLN3: (region enriched, 199.9 nTPM)
- MDGA1: (region enriched, 175.0 nTPM)
- CHRNB3: (group enriched, 25.9 nTPM)
- KCP: (region enriched, 3.8 nTPM)
- SLC1A6: (region enriched, 159.2 nTPM)
- GABRA6: (region enriched, 150.4 nTPM)
- CIROZ: (region enhanced, 2.4 nTPM)
- TSPAN9: (region enriched, 198.7 nTPM)
- TMEM266: (region enriched, 18.2 nTPM)
- PRSS51: (region enhanced, 61.0 nTPM)
- SCNN1B: (region enriched, 2.1 nTPM)
- URAD: (region enriched, 1.5 nTPM)
- C5orf46: (group enriched, 4.8 nTPM)
- RELN: (region enriched, 141.5 nTPM)
- IZUMO1: (region enhanced, 1.8 nTPM)
- LCN8: (region enriched, 1.8 nTPM)
- SPTBN5: (region enriched, 19.7 nTPM)
- INSM1 (INSM transcriptional repressor 1): (region enhanced, 28.5 nTPM)
- SHISA8: (region enriched, 103.4 nTPM)
- PAX6: (region enhanced, 96.7 nTPM)
- AVPR2: (region enriched, 9.3 nTPM)
- XKR7: (region enhanced, 20.5 nTPM)
- CCNJL: (region enriched, 38.9 nTPM)
- FLT3 (fms related receptor tyrosine kinase 3): (region enhanced, 10.7 nTPM)
- CDC42BPG: (group enriched, 20.7 nTPM)
- EGR1: (region enhanced, 273.3 nTPM)
- ZIC1: (region enriched, 1312.8 nTPM)
- RIMS1: (region enriched, 849.8 nTPM)
- TRAJ57: (region enhanced, 8.1 nTPM)
- SCGN: (group enriched, 35.9 nTPM)
- TRAJ61: (region enhanced, 7.5 nTPM)
- PCSK9: (group enriched, 7.1 nTPM)
- NEUROD1: (region enriched, 149.5 nTPM)
- CCNP: (region enhanced, 7.4 nTPM)
- KCNK9: (region enhanced, 19.6 nTPM)
- TRIM55 (tripartite motif containing 55): (region enhanced, 3.0 nTPM)
- ZNF385C: (region enriched, 17.0 nTPM)
- CLCNKA: (group enriched, 3.9 nTPM)
- ENSG00000258465: (region enriched, 2.5 nTPM)
- TRAJ59: (region enriched, 8.3 nTPM)
- FGF3: (region enriched, 7.4 nTPM)
- GNG13: (group enriched, 112.2 nTPM)
- BSPH1: (region enhanced, 1.5 nTPM)
- PAXIP1: (region enriched, 21.7 nTPM)
- P3R3URF-PIK3R3: (region enriched, 6.5 nTPM)
- PPP1R17 (protein phosphatase 1 regulatory subunit 17): (group enriched, 40.5 nTPM)
- EPB41: (region enhanced, 92.6 nTPM)
- LMAN1L (lectin, mannose binding 1 like): (region enhanced, 29.0 nTPM)
- IRX4: (group enriched, 1.6 nTPM)
- IL16: (region enriched, 116.9 nTPM)
- P3R3URF (PIK3R3 upstream open reading frame): (region enhanced, 3.7 nTPM)
- TFAP2B: (group enriched, 7.2 nTPM)
- CHRNA6: (region enhanced, 20.3 nTPM)
- LRRC26: (region enhanced, 6.5 nTPM)
- COMP: (region enhanced, 2.8 nTPM)
- COL13A1: (region enriched, 10.8 nTPM)
- CDON: (region enriched, 23.1 nTPM)
- TRAJ58: (region enhanced, 9.4 nTPM)
- RNF43 (ring finger protein 43): (region enhanced, 19.7 nTPM)
- DKK4: (region enhanced, 8.4 nTPM)
- KASH5: (region enriched, 8.6 nTPM)
- C20orf204: (region enriched, 8.3 nTPM)
- ASAH2: (region enhanced, 16.7 nTPM)
- BTG1: (region enriched, 74.3 nTPM)
- ZNF521: (region enhanced, 203.9 nTPM)
- UNCX: (region enriched, 36.3 nTPM)
- GREP1: (region enhanced, 8.6 nTPM)
- FSTL5: (region enhanced, 151.6 nTPM)
- MRGPRF: (region enhanced, 21.9 nTPM)
- MMP24: (region enriched, 88.8 nTPM)
- GRID2: (region enhanced, 88.2 nTPM)
- PRSS8: (group enriched, 5.0 nTPM)
- PKIB: (region enriched, 146.1 nTPM)
- NKX6-3: (region enhanced, 4.6 nTPM)
- GRM4: (region enriched, 171.5 nTPM)
- SLC22A31: (region enriched, 63.4 nTPM)
- CDH15: (region enriched, 51.0 nTPM)
- PCP2: (group enriched, 115.1 nTPM)
- ZFPM2: (region enhanced, 141.0 nTPM)
- TRAJ54: (region enhanced, 6.9 nTPM)
- DEFB1: (group enriched, 3.4 nTPM)
- KRT19: (region enhanced, 13.9 nTPM)
- CERKL: (region enhanced, 28.8 nTPM)
- RORC: (group enriched, 4.3 nTPM)
- TNNC1: (group enriched, 5.0 nTPM)
- RNF148: (region enhanced, 22.2 nTPM)
- ZBTB18: (region enhanced, 461.6 nTPM)
- ZIC2: (region enhanced, 255.3 nTPM)
- ZIC4: (region enhanced, 153.9 nTPM)
- PMIS2: (region enriched, 3.6 nTPM)
- CBLN1: (region enriched, 239.1 nTPM)
- VSX1: (region enriched, 29.8 nTPM)
- DUOX1: (region enriched, 77.3 nTPM)
- PLD5: (group enriched, 34.9 nTPM)
- CCDC175: (region enriched, 39.7 nTPM)
- GFRA3 (GDNF family receptor alpha 3): (region enriched, 5.2 nTPM)
- ATP4A (ATPase H+/K+ transporting subunit alpha): (region enhanced, 2.6 nTPM)
- SLC26A5: (region enhanced, 4.7 nTPM)
- SYTL1 (synaptotagmin like 1): (group enriched, 18.3 nTPM)
- CASP12: (region enriched, 11.6 nTPM)
- PATJ: (region enhanced, 161.2 nTPM)
- NRK: (region enriched, 14.7 nTPM)
- TRMT9B: (group enriched, 261.6 nTPM)
- SEL1L3: (region enriched, 175.6 nTPM)
- TIMP4: (region enhanced, 102.4 nTPM)
- OIT3: (region enhanced, 2.9 nTPM)
- TIAM1: (region enriched, 330.3 nTPM)
- ZNF600: (region enriched, 20.3 nTPM)
- CA4: (region enriched, 173.8 nTPM)
- CLCNKB: (region enriched, 7.4 nTPM)
- NTF3: (group enriched, 6.9 nTPM)
- GRB7: (group enriched, 11.6 nTPM)
- POLB (DNA polymerase beta): (region enriched, 134.1 nTPM)
- GARIN6: (region enhanced, 15.8 nTPM)
- CACNA1A: (region enhanced, 218.2 nTPM)
- EN2: (group enriched, 38.7 nTPM)
- KRT16: (group enriched, 9.8 nTPM)
- H4C1: (region enhanced, 54.9 nTPM)
- USP44: (region enriched, 15.1 nTPM)
- CAMK4 (calcium/calmodulin dependent protein kinase IV): (region enhanced, 174.1 nTPM)
- ENSG00000289700: (region enhanced, 1.8 nTPM)
- ESPN: (region enhanced, 29.5 nTPM)
- FAT2 (FAT atypical cadherin 2): (region enriched, 234.2 nTPM)
- PRR35: (region enriched, 96.1 nTPM)
